# macular dystrophy

Organism: Homo sapiens
Source: Enrichr library OMIM Expanded
Set type: genes associated with a disease
Resource: http://www.omim.org/downloads

Genes (86):
- TSHB (thyroid stimulating hormone subunit beta)
- PRKACA (protein kinase cAMP-activated catalytic subunit alpha)
- GNAI2 (G protein subunit alpha i2)
- CAV1 (caveolin 1)
- OPRD1 (opioid receptor delta 1)
- AXIN2 (axin 2)
- PTPN13 (protein tyrosine phosphatase non-receptor type 13)
- NCOR2 (nuclear receptor corepressor 2)
- PLAG1 (PLAG1 zinc finger)
- ADCY5 (adenylate cyclase 5)
- CDH3 (cadherin 3)
- PTK2 (protein tyrosine kinase 2)
- LHB (luteinizing hormone subunit beta)
- CDX2 (caudal type homeobox 2)
- NFKB1 (nuclear factor kappa B subunit 1)
- CRHR1 (corticotropin releasing hormone receptor 1)
- PROM1 (prominin 1)
- KPNA2 (karyopherin subunit alpha 2)
- AHR (aryl hydrocarbon receptor)
- ELOVL4 (ELOVL fatty acid elongase 4)
- GNAQ (G protein subunit alpha q)
- HNF4A (hepatocyte nuclear factor 4 alpha)
- NHERF1 (NHERF family PDZ scaffold protein 1)
- NR2F1 (nuclear receptor subfamily 2 group F member 1)
- AIP (AHR interacting HSP90 co-chaperone)
- THRA (thyroid hormone receptor alpha)
- DRD2 (dopamine receptor D2)
- CEBPA (CCAAT enhancer binding protein alpha)
- ADORA2A (adenosine A2a receptor)
- ARNT (aryl hydrocarbon receptor nuclear translocator)
- CAV3 (caveolin 3)
- IGF1R (insulin like growth factor 1 receptor)
- MCDR3 (macular dystrophy, retinal 3)
- AKAP13 (A-kinase anchoring protein 13)
- VMD1 (vitelliform macular dystrophy, atypical)
- PIK3R1 (phosphoinositide-3-kinase regulatory subunit 1)
- CCND1 (cyclin D1)
- TFAP2A (transcription factor AP-2 alpha)
- HNF1B (HNF1 homeobox B)
- FOS (Fos proto-oncogene, AP-1 transcription factor subunit)
- ADCY2 (adenylate cyclase 2)
- ADCY1 (adenylate cyclase 1)
- CTNNB1 (catenin beta 1)
- PRPH2 (peripherin 2)
- RELA (RELA proto-oncogene, NF-kB subunit)
- MCDR1
- HSP90AA1 (heat shock protein 90 alpha family class A member 1)
- JAK1 (Janus kinase 1)
- TSHR (thyroid stimulating hormone receptor)
- EP300 (EP300 lysine acetyltransferase)
- IQGAP1 (IQ motif containing GTPase activating protein 1)
- BUB1 (BUB1 mitotic checkpoint serine/threonine kinase)
- FUS (FUS DNA/RNA binding protein)
- CTBP1 (C-terminal binding protein 1)
- CXCR2 (C-X-C motif chemokine receptor 2)
- STAT3 (signal transducer and activator of transcription 3)
- ARHGEF4 (Rho guanine nucleotide exchange factor 4)
- PPP2CA (protein phosphatase 2 catalytic subunit alpha)
- APC (APC regulator of Wnt signaling pathway)
- GNAS (GNAS complex locus)
- EGFR (epidermal growth factor receptor)
- PTGIR (prostaglandin I2 receptor)
- VIPR1 (vasoactive intestinal peptide receptor 1)
- CSNK2A2 (casein kinase 2 alpha 2)
- RGS18 (regulator of G protein signaling 18)
- ADRB2 (adrenoceptor beta 2)
- HDAC2 (histone deacetylase 2)
- PPARA (peroxisome proliferator activated receptor alpha)
- GTF2B (general transcription factor IIB)
- MEN1 (menin 1)
- SMAD1 (SMAD family member 1)
- PTPRU (protein tyrosine phosphatase receptor type U)
- LHCGR (luteinizing hormone/choriogonadotropin receptor)
- CREBBP (CREB binding lysine acetyltransferase)
- POU2F1 (POU class 2 homeobox 1)
- CGA (glycoprotein hormones, alpha polypeptide)
- PTPRK (protein tyrosine phosphatase receptor type K)
- HNF1A (HNF1 homeobox A)
- CYMD (cystoid macular dystrophy)
- JAK2 (Janus kinase 2)
- CSNK2A1 (casein kinase 2 alpha 1)
- GIPC1 (GIPC PDZ domain containing family member 1)
- CREB1 (cAMP responsive element binding protein 1)
- CDK1 (cyclin dependent kinase 1)
- DRD1 (dopamine receptor D1)
- HMGA2 (high mobility group AT-hook 2)
